GO term: DNA alkylation repair
Species: Candida albicans SC5314
Database: Gene Ontology annotations
Description: The repair of alkylation damage in DNA, e.g. the removal of a non-physiological alkyl group from a nucleobase. This is usually mediated by DNA alkyltransferases.
Identifier: GO:0006307
Parent terms: is a DNA repair
Aspect: biological process
Evidence codes: IBA biological aspect of ancestor

Genes annotated directly (1):
- CAALFM_C208420WA (DNA-3-methyladenine glycosylase II): involved in, IBA
